Gene list: Interneuron Brain Mouse
Species: Mus musculus
Database: Enrichr library CellMarker 2024
Set type: marker genes of a cell type
Resource: http://bio-bigdata.hrbmu.edu.cn/CellMarker/

Genes (12):
- Gabra2 (gamma-aminobutyric acid type A receptor subunit alpha 2)
- Cck (cholecystokinin)
- Vip (vasoactive intestinal polypeptide)
- Ndnf (neuron-derived neurotrophic factor)
- Mb (myoglobin)
- Nrn1 (neuritin 1)
- Calb2 (calbindin 2)
- Npy (neuropeptide Y)
- Vash1 (vasohibin 1)
- Slc6a1 (solute carrier family 6 (neurotransmitter transporter, GABA), member 1)
- Lhfpl4 (lipoma HMGIC fusion partner-like protein 4)
- Sst (somatostatin)
